Organism: Mus musculus
Source: Enrichr library Allen Brain Atlas 10x scRNA 2021
Set type: marker genes of a cell type
Resource: https://portal.brain-map.org/

Up-regulated or higher (22):
- Trak1 (trafficking protein, kinesin binding 1)
- Lrfn2 (leucine rich repeat and fibronectin type III domain containing 2)
- Exoc1 (exocyst complex component 1)
- Penk (preproenkephalin)
- Zdbf2 (zinc finger, DBF-type containing 2)
- GM26699
- Hap1 (huntingtin-associated protein 1)
- Tram1 (translocating chain-associating membrane protein 1)
- Peli1 (pellino 1)
- Gm19531 (predicted gene, 19531)
- Sh3kbp1 (SH3-domain kinase binding protein 1)
- Mapk4 (mitogen-activated protein kinase 4)
- Rfx3 (regulatory factor X, 3 (influences HLA class II expression))
- Arhgap6 (Rho GTPase activating protein 6)
- Kcnq1 (potassium voltage-gated channel, subfamily Q, member 1)
- Fosl2 (fos-like antigen 2)
- Nectin1 (nectin cell adhesion molecule 1)
- Sgsm1 (small G protein signaling modulator 1)
- Xist (inactive X specific transcripts)
- Ptpro (protein tyrosine phosphatase receptor type O)
- Fndc9 (fibronectin type III domain containing 9)
- Tet3 (tet methylcytosine dioxygenase 3)

Down-regulated or lower (94):
- Frmpd4 (FERM and PDZ domain containing 4)
- Ubr1 (ubiquitin protein ligase E3 component n-recognin 1)
- Elavl4 (ELAV like RNA binding protein 4)
- Taf1c (TATA-box binding protein associated factor, RNA polymerase I, C)
- Scn2b (sodium channel, voltage-gated, type II, beta)
- Rpl28 (ribosomal protein L28)
- A230057D06Rik (RIKEN cDNA A230057D06 gene)
- Cbx1 (chromobox 1)
- Eif3e (eukaryotic translation initiation factor 3, subunit E)
- Rpl18 (ribosomal protein L18)
- Commd6 (COMM domain containing 6)
- Cenpv (centromere protein V)
- Abhd8 (abhydrolase domain containing 8)
- Cers4 (ceramide synthase 4)
- Ptpn4 (protein tyrosine phosphatase, non-receptor type 4)
- Slc24a2 (solute carrier family 24 (sodium/potassium/calcium exchanger), member 2)
- Rps11 (ribosomal protein S11)
- Eef2 (eukaryotic translation elongation factor 2)
- Clasp2 (CLIP associating protein 2)
- Rpl27-ps3 (ribosomal protein L27, pseudogene 3)
- Naca (nascent polypeptide-associated complex alpha polypeptide)
- Rpl34 (ribosomal protein L34)
- Rpl3 (ribosomal protein L3)
- Gm10036 (predicted gene 10036)
- Bend6 (BEN domain containing 6)
- Gm4131 (predicted gene 4131)
- Oip5os1 (Opa interacting protein 5, opposite strand 1)
- Dnaaf9 (dynein axonemal assembly factor 9)
- Kcnq3 (potassium voltage-gated channel, subfamily Q, member 3)
- Khdrbs3 (KH domain containing, RNA binding, signal transduction associated 3)
- Pde4d (phosphodiesterase 4D, cAMP specific)
- Astn2 (astrotactin 2)
- Tspyl4 (TSPY-like 4)
- Smim10l1 (small integral membrane protein 10 like 1)
- 1500011B03Rik (RIKEN cDNA 1500011B03 gene)
- Smc3 (structural maintenance of chromosomes 3)
- Spaca7b (sperm acrosome associated 7B)
- Dscam (DS cell adhesion molecule)
- Tut4 (terminal uridylyl transferase 4)
- Cit (citron)
- Rap1gds1 (RAP1, GTP-GDP dissociation stimulator 1)
- Tbce (tubulin-specific chaperone E)
- Rpl10a (ribosomal protein L10A)
- Ulk2 (unc-51 like kinase 2)
- Dnm3 (dynamin 3)
- Rps18-ps5 (ribosomal protein S18, pseudogene 5)
- Clstn3 (calsyntenin 3)
- Ccdc88a (coiled coil domain containing 88A)
- Reps2 (RALBP1 associated Eps domain containing protein 2)
- Pdxp (pyridoxal (pyridoxine, vitamin B6) phosphatase)
- Uri1 (URI1, prefoldin-like chaperone)
- Fam193a (family with sequence homology 193, member A)
- Rps18 (ribosomal protein S18)
- Fmn2 (formin 2)
- Spcs2 (signal peptidase complex subunit 2 homolog (S. cerevisiae))
- Cask (calcium/calmodulin dependent serine protein kinase)
- Rph3a (rabphilin 3A)
- Lamtor4 (late endosomal/lysosomal adaptor, MAPK and MTOR activator 4)
- Tubb4a (tubulin, beta 4A class IVA)
- Eef1g (eukaryotic translation elongation factor 1 gamma)
- Rpl11 (ribosomal protein L11)
- Syngr1 (synaptogyrin 1)
- Dusp3 (dual specificity phosphatase 3 (vaccinia virus phosphatase VH1-related))
- Gm9493 (predicted gene 9493)
- Dst (dystonin)
- Tppp (tubulin polymerization promoting protein)
- Zyg11b (zyg-ll family member B, cell cycle regulator)
- Brd3 (bromodomain containing 3)
- Slc38a9 (solute carrier family 38, member 9)
- Rufy3 (RUN and FYVE domain containing 3)
- Spop (speckle-type BTB/POZ protein)
- Use1 (unconventional SNARE in the ER 1 homolog (S. cerevisiae))
- Rpl7 (ribosomal protein L7)
- Kidins220 (kinase D-interacting substrate 220)
- Elavl2 (ELAV like RNA binding protein 2)
- Zscan26 (zinc finger and SCAN domain containing 26)
- Rit2 (Ras-like without CAAX 2)
- Csrnp3 (cysteine-serine-rich nuclear protein 3)
- Exoc4 (exocyst complex component 4)
- Lmbrd1 (LMBR1 domain containing 1)
- Iqsec1 (IQ motif and Sec7 domain 1)
- Rps4x (ribosomal protein S4, X-linked)
- Rb1cc1 (RB1-inducible coiled-coil 1)
- Sclt1 (sodium channel and clathrin linker 1)
- Scg5 (secretogranin V)
- Rpl23a (ribosomal protein L23A)
- Pfdn5 (prefoldin 5)
- Adcy2 (adenylate cyclase 2)
- Gm10684 (predicted gene 10684)
- Purg (purine-rich element binding protein G)
- Akap10 (A kinase anchor protein 10)
- B4galt6 (UDP-Gal:betaGlcNAc beta 1,4-galactosyltransferase, polypeptide 6)
- Tasor (transcription activation suppressor)
- Cox7a2l (cytochrome c oxidase subunit 7A2 like)

Gene list: Mouse 169 L2/3 IT ENTl
